developmental and epileptic encephalopathy 97
Danio rerio, Alliance of Genome Resources disease annotations

A developmental and epileptic encephalopathy characterized by onset of seizures in the first months of life that has material basis in heterozygous mutation in the CELF2 gene on chromosome 10p14.

Identifier: DOID:0070383
Synonyms: DEE97; early infantile epileptic encephalopathy 97
Parent terms: is a autosomal dominant disease; is a developmental and epileptic encephalopathy
Evidence codes: IEA electronic annotation

Associated genes (1):
- celf2 (cugbp, Elav-like family member 2): implicated via orthology, IEA based on CELF2 (Hsa)
